# GO0007492 endoderm development

Organism: Mus musculus
Source: miEAA, miRWalk GO mature

microRNAs (35):
- mmu-miR-455-3p
- mmu-miR-9-5p
- mmu-miR-7b-5p
- mmu-miR-18a-5p
- mmu-miR-292a-3p
- mmu-miR-146a-5p
- mmu-miR-23b-3p
- mmu-miR-451a
- mmu-miR-293-3p
- mmu-miR-295-3p
- mmu-miR-17-5p
- mmu-miR-495-3p
- mmu-miR-30e-5p
- mmu-miR-140-5p
- mmu-miR-425-5p
- mmu-miR-34a-5p
- mmu-miR-149-5p
- mmu-miR-290a-3p
- mmu-miR-223-3p
- mmu-miR-34b-5p
- mmu-miR-324-3p
- mmu-miR-15a-5p
- mmu-miR-340-5p
- mmu-miR-124-3p
- mmu-miR-122-5p
- mmu-miR-27b-3p
- mmu-miR-291a-3p
- mmu-miR-758-3p
- mmu-miR-294-3p
- mmu-miR-136-5p
- mmu-miR-181a-5p
- mmu-let-7b-5p
- mmu-miR-541-5p
- mmu-miR-26a-5p
- mmu-miR-24-3p
